Highly expressed in Dendritic cell
Mus musculus, miEAA, Cellular miRNAome Highly expressed mature

microRNAs (10):
- mmu-let-7f-5p
- mmu-miR-92a-3p
- mmu-miR-181a-5p
- mmu-miR-146b-5p
- mmu-miR-191-5p
- mmu-miR-22-3p
- mmu-let-7c-5p
- mmu-miR-378a-3p
- mmu-miR-26a-5p
- mmu-miR-21a-5p
